# Obesity due to leptin receptor gene deficiency ORPHA:179494

Organism: Homo sapiens
Source: Enrichr library Orphanet Augmented 2021
Set type: genes associated with a disease
Resource: http://www.orphadata.org/

Genes (101):
ABCA6, ABCA8, ABCA9, ABI3BP, AC013461, ADGRL4, ADH1A, ADH1B, AGTR1, AIG1, AK3, ANGPT1, ANGPTL3, ANO6, AOX1, ARHGEF12, ARL15, ASPN, ATF2, AVPR1A, BHMT2, BICC1, BMPER, C1S, C6,
C9, CALHM5, CAV2, CAVIN2, CEP57L1, CFH, CNTLN, COL14A1, COL8A1, CPED1, CYBRD1, DAB2, DCN, DLC1, DNAJB4, ECM2, EVI5, F8, FAT4, FAXDC2, FBN1, FBXL4, FCHO2, FER, FGF2,
FGF7, GALNT15, IL6ST, ITGA1, ITGB1, ITGBL1, KATNAL1, KCNJ8, KCNT2, LAMA4, LEPR, LEPROT, LTBP1, LVRN, LYVE1, MAN1A1, MBNL2, MOB1B, MSRB3, MYCT1, MYLK, NADK2, NEK7, NEXN, NID2,
NNMT, NPR3, OMD, PDE5A, PDGFC, PDGFRA, PEAR1, PHACTR2, PLSCR4, POLK, PRKG1, PROS1, RBMS3, RHOBTB1, RNF217, ROCK2, SCN9A, SKIC3, SMAD5, SVEP1, SYTL4, TBC1D23, TEK, TFPI, UGGT2,
ZYG11B
